Organism: Homo sapiens
Source: Probes & Drugs

Targets (8):
- RORC (RAR related orphan receptor C): biochemical pActivity 4.45
- MCHR1 (melanin concentrating hormone receptor 1): antagonist; biochemical pActivity 8.0; cellular pActivity 8.14
- NPY5R (neuropeptide Y receptor Y5): cellular pActivity 5.57
- HTR1A (5-hydroxytryptamine receptor 1A): biochemical pActivity 7.77
- HTR2B (5-hydroxytryptamine receptor 2B): biochemical pActivity 7.42
- HRH1 (histamine receptor H1): biochemical pActivity 6.82
- ADRA1A (adrenoceptor alpha 1A): biochemical pActivity 6.52
- ADRA2A (adrenoceptor alpha 2A): biochemical pActivity 6.98; cellular pActivity 6.58

Compound: ATC0175
